GO term: cellular response to oxygen levels
Species: Pseudomonas aeruginosa PAO1
Database: Gene Ontology annotations
Description: Any process that results in a change in state or activity of a cell (in terms of movement, secretion, enzyme production, gene expression, etc.) as a result of a stimulus reflecting the presence, absence, or concentration of oxygen.
Identifier: GO:0071453
Parent terms: is a response to oxygen levels; is a cellular response to chemical stimulus
Child terms with annotated genes: cellular response to decreased oxygen levels (2)
Aspect: biological process
Evidence codes: IBA biological aspect of ancestor; IDA direct assay; IEP expression pattern

Genes annotated directly (8):
- cupA1 (fimbrial subunit CupA1): involved in, IEP PMID:17581126; IEP PMID:17890313
- cupA2 (chaperone CupA2): involved in, IEP PMID:17581126
- cupA3 (usher CupA3): involved in, IEP PMID:17581126
- cupA4 (fimbrial subunit CupA4): involved in, IEP PMID:17581126
- cupA5 (chaperone CupA5): involved in, IEP PMID:17581126
- PA2126 (hypothetical protein): involved in, IEP PMID:17890313; IEP PMID:20553552; IBA
- PA2127 (hypothetical protein): involved in, IEP PMID:17890313; IEP PMID:20553552; IBA
- PA3038 (porin): involved in, IDA PMID:26459101

Further genes annotated to more specific terms (2):
PA0310, anr
